Transcription factor: ZNF594 (zinc finger protein 594)
Species: Homo sapiens
Database: ChEA3 tissue library, brain
Content: genes co-expressed with the factor in samples of this tissue

Co-expressed genes (300):
SOD2, MIPOL1, RPAP2, ASTN2, ANKRD26P2, MACF1, CYP2C18, WDPCP, ADAM28, ACOT11, NEDD4, FAM241A, ADAMTSL3, TMEM45A, SULT1B1, FRK, TBC1D8B, HNRNPA1P24, ATP9B, FSIP2, KPNA5, BLOC1S6, RP11-822E23.3, DMD, MAB21L3,
NOPCHAP1, PCM1, B4GALNT2, KYNU, KIAA1328, CFAP69, TTN, SMG1P1, FAM228B, REXO1L1P, TMEM212, ANKRD36BP2, KIAA0825, NAV3, ASB3, AP000769.1, XAF1, ANKRD36, TFPI, ADCY10P1, MBD5, RP11-98L5.4, CYSLTR1, CCDC125, ZNF471,
INTU, GADL1, MYLK3, HYDIN2, MORC4, AL023806.1, CCDC144A, CFAP54, DST, ANKRD36C, IBTK, WTIP, SFT2D2, ADGRB3, ATRX, RBM6, LRP1B, RP11-656G20.1, HTN1, CFLAR, ABCA9, RASEF, RBBP4, KCNE4, ADAM32,
LRRC7, TIGD1, GXYLT1P3, CCDC30, SYNE1, SPATA6L, ATP10B, HERC1, RGPD8, CCDC144BP, ABCA6, ODF2L, DNAH7, ZNF483, SMG1P3, ATM, SLC38A6, BDP1, ZC3H11D, ZSCAN30, RP11-536C10.3, CSPG4P12, KLRD1, ERC2, C4BPB,
FBXO15, FCRL5, UNC80, CYP3A5, REL, TOGARAM2, CSMD3, ANKRD30B, SHISA9, AIMP1P1, ERVW-1, RP11-453N18.1, ZNF91, ARHGAP15, CCDC88A, RP11-47I22.4, C4orf50, SZT2, RP11-667F9.1, ANKRD26, TMEM182, RP11-484L7.2, COL24A1, ATXN3, ZBED6,
BMS1P1, CSMD1, CYB5R4, RYR3, AMY2B, RP11-749H20.3, MPV17L, SNX18P3, BTBD8, EPHA6, ALPK1, FTO, VPS13A, ANKRD36B, VPS13C, CCDC144CP, L3MBTL1, RYR2, AC026348.1, DOP1A, EPPIN, SMG1P5, RP11-153M7.3, TPH2, SHPRH,
ALMS1, CTB-127M13.1, COL6A6, VPS13B, SMG1, TAS2R4, CPLANE1, TNIK, SMG1P7, EXOC6B, RDH16, MAGI2, HLA-DQA1, NTRK3, TAS2R13, SETP10, GRIA2, CLN5, FAT3, APOL4, AKR1B15, AL596220.1, SPDYE16, NSD3, PCDH9,
OPHN1, RP11-124L9.2, NBEA, CDKL5, GBP4, SNX13, RP11-556G22.1, CAPRIN2, MYO9A, RP11-62E14.2, RINT1, MAP2, WDR17, SPTLC3, ZNF638, DNAJC10, RPL39P29, FAM153CP, RANBP2, PLEKHA5, NBAS, ZNF519, GK5, DZIP3, UBR5,
ZNF782, MYCBP2, ZBTB20, PARP15, DPY19L2P2, TNRC6B, CEP290, DNAH6, ABHD12B, NRSN1, ACSM2A, NSFP1, PEAK1, SDCCAG8, RP11-391J13.1, HTN3, TEX9, GCC2, MCF2L2, KCNV1, NFAT5, CSRNP3, CAPS2, CHD9, HELB,
RP11-307A17.2, GRM7, PCLO, RABGAP1L, TAOK1, PCNT, IGFL4, ANK2, TRAPPC3L, RB1CC1, N4BP2L2, FRG1HP, KCNG3, CYB5R5, HOOK3, SNTG1, BLTP1, GOLGB1, DPY19L2P1, HACE1, PTPN4, C8orf34, SPECC1, BIRC6, MPDZ,
UBE3A, HOMER1, CTD-2554C21.2, ABCC9, KIR3DX1, R3HDM1, CFAP221, RGPD6, CTD-2146O16.1, RP11-459O16.7, KALRN, UGGT2, IQCJ, WDFY3, MED12L, OLA1P3, DGKA, ZNF562, DGKI, POU5F2, NF1, USP17L2, USP17L11, RP11-455G16.1, IKZF3,
RP11-10G15.4, KLHL24, NEK10, PCDHA4, CCDC122, FMN1, WHAMMP2, RALGAPA1, AC098826.5, INTS6, GRIN2B, TBC1D32, MED13, LYST, ZNF37A, ADH4, SPINK9, ZNF292, KLF8, TULP4, AGBL4, AC008072.1, CCDC148, USP32, DUOX2
